Organism: Homo sapiens
Source: ChEA3, GTEx co-expression library
Content: the 300 genes whose expression follows the factor's most closely across GTEx samples

Co-expressed genes (300):
CUL3 DDX20 MEIOC KDM4D COIL TRIP12 BOLL HSF5 PPM1G IPO5 LCA5L BRAP GKAP1 NUP155 ZFAND4 SPESP1 BRDT AGBL5 HSF2BP DCAF1 CATSPERT RNF32 BAG5 MAEL IQUB
CCDC158 CCDC62 PAPOLB PABPC3 PHF7 NKAPL SOX30 TTLL5 ADAM30 ZPBP2 DDX4 LRRIQ3 SENP1 MEX3C SPATA22 ZPBP NUP210L ZC3H14 SHCBP1L TKTL2 HDGFL1 ADAM32 LINC01206 SPDYA SLC9B1
AKAP3 CATSPERE WDR87 ADAM29 CCDC87 PCM1 KRT18P55 MROH2B EID3 ADAD1 TPD52L3 RBMXL2 SPATA16 SLCO6A1 CCT6B ACR DEUP1 FAM186B SPACA1 TTC29 CFAP206 GK2 ANKRD7 CCDC110 ODF2
LDHC CCDC136 PIH1D2 TBL2 CUL1 KLHL10 SPATA31G1 BOD1L2 SPATA4 ADAM2 ACRV1 SPATA31F1 CCDC83 RBM46 ACRBP YBX1 DNAH8 TEX14 TMEM225B CCER1 PDHA2 PPP1R2B SLC25A31 TCP11 EIF4G3
REXO5 LINC00837 LINC02901 PPP3R2 TSGA10 PRSS54 DDI1 ROPN1 IHO1 NT5C1B C1orf94 ADAM18 BTG4 TSBP1 KIF2B CALR3 ZC3H11D ERICH6 KRABD1 EFCAB5 SPMIP4 EFCAB6 CT62 TMPRSS12 C9orf43
SPA17 GTSF1 DRG1 YBX2 PRPS1L1 TEX30 HORMAD2 DRC10 CABYR KIF4B SFMBT1 CAGE1 TEX55 RAB11FIP5 TEX56P SPATA17 CHCT1 POM121L2 ACTRT3 DNAAF8 LINC01304 TERB2 MORC2-AS1 CCDC89 ATP8B5P
CCDC42 PGK2 CCIN RPL10L RNF17 ROPN1B RGS22 SAXO1 PFN4 WDR62 CFAP184 SUN3 SSMEM1 C22orf23 PRKACG TERB1 ATP1A4 PIAS2 PIPSL HORMAD1 EXD1 CDKN3 PIWIL1 USP29 TULP2
AURKC C5orf47 KDM5B AXDND1 MARCHF10 FAM217A LINC00301 DCUN1D1 WDR53 C11orf65 UBQLN3 MARCHF11 TSSK4 C16orf96 RGSL1 ZC2HC1C DRC5 EQTN PSMA8 RNF148 SPINK2 C16orf95 IL13 DMRTB1 GAPDHS
SEPTIN12 ZNF473 LEF1-AS1 DSCR8 TMCO5A CFAP53 DAB1-AS1 COX8C CCDC169 TSACC CCDC63 AKNAD1 RSPH6A CFAP97D1 MCHR2-AS1 TUBG1 SLC6A16 FBXO24 TRIM36 LINC01815 NUTM1 LINC01609 ERICH2 IGSF11-AS1 CATSPERD
FAM228A FKBP6 SPACA7 FNDC11 SAYSD1 RNF113B GRK4 PLCZ1 LINC00879 MIR663AHG FTMT C4orf17 ACSBG2 NAA11 PP2D1 CCDC185 STK31 CCT2 KCNU1 INCA1 TTLL13 LRWD1 TEX35 AKR1E2 GARIN1B
MSL3B ABHD1 ZBTB20 PKDREJ ROPN1L MLF1 RPGRIP1 SLC25A3P1 TUBB4B FAM225A CRISP2 LYZL2 TEKT3 MGAT4D DNAJC5B PDCL2 ACTL7B TBATA TCAM1P REC114 TCP10L MRGBP DYNLRB2 KIF9 TUBA3C
C1orf56 PHACTR2-AS1 MYADML ZNF541 ASB17 FSCB LRRC36 UBE2U MISFA TMCO2 ADAM21 ZNF829 KIF24 PACRGL ZNRF4 ODF1 CCDC91 SPACA4 RPL39L CMTM2 DYDC1 KIF2C TBC1D21 UBE2L5 FAM221B

Transcription factor: ZFP91 (ZFP91 zinc finger protein, atypical E3 ubiquitin ligase)
